postsynaptic actin cytoskeleton organization
Drosophila melanogaster, Gene Ontology annotations

A process that is carried out at the cellular level which results in the assembly, arrangement of constituent parts, or disassembly of cytoskeletal structures comprising actin filaments and their associated proteins in the postsynaptic actin cytoskeleton.

Identifier: GO:0098974
Parent terms: is a actin cytoskeleton organization; is a postsynaptic cytoskeleton organization
Aspect: biological process
Evidence codes: ISS sequence or structural similarity

Genes annotated directly (1):
- CG42673 (uncharacterized protein): involved in, ISS
